Organism: Saccharomyces cerevisiae S288C
Source: Alliance of Genome Resources disease annotations
Evidence codes: IEA electronic annotation; IMP mutant phenotype; ISS sequence or structural similarity

Associated genes (1):
- ACT1 (actin): implicated, IMP PMID:22718764; IMP PMID:27463135; ISS based on ACTG1 (Hsa) PMID:22718764; 1 more | implicated via orthology, IEA based on ACTG1 (Hsa)

Disease: autosomal dominant nonsyndromic deafness 20
An autosomal dominant nonsyndromic deafness that is characterized by postlingual onset with high frequency progressive hearing loss and has material basis in mutation in the ACTG1 gene on chromosome 17q25.
Identifier: DOID:0110550
Synonyms: autosomal dominant deafness 20; AUTOSOMAL DOMINANT NONSYNDROMIC HEARING LOSS 20; Deafness, autosomal dominant 20/26; DFNA20; DFNA26
Parent terms: is a autosomal dominant nonsyndromic deafness
